# proton transmembrane transporter activity

Organism: Danio rerio
Source: Gene Ontology annotations
Aspect: molecular function
Evidence codes: IBA biological aspect of ancestor; IEA electronic annotation

Enables the transfer of a proton from one side of a membrane to the other.

Genes annotated directly (2):
- slc25a14 (solute carrier family 25 member 14): enables, IBA
- ucp2 (uncoupling protein 2): enables, IBA

Genes annotated directly: enables, IEA (8):
atp6v0ca, atp6v1c1a, atp6v1c1b, si:dkey-22n8.3, atp6v1c2, mt-atp8, si:ch211-140m22.7, atp6v0b

Further genes annotated to more specific terms (57):
atp5f1c atp5f1e atp5mf atp6v0a1a atp6v0a1b atp6v0a2a atp6v0d1 atp6v0e1 atp6v1ab atp6v1e1a atp6v1g1 atp6v1h cax2 clcn3 cox5ab cox6c hcnl1 hvcn1 letm1 mt-co1 mt-co3 mt-nd1 mt-nd2 mt-nd3 mt-nd4
mt-nd5 ndufs2 ndufs7 ndufs8b nnt nnt2 otop1 otop2 si:ch73-173p19.2 si:dkey-126h10.1 si:dkey-21c1.4 slc15a2 slc16a3a slc17a6a slc17a6b slc18a2 slc18a3a slc18a3b slc18b1 slc2a13b slc30a5 slc30a9 slc45a1 slc45a4b slc9a1a
slc9a2 slc9a6a slc9a7 slc9d1 sting1 tcirg1a tmem175

Identifier: GO:0015078
Synonyms: hydrogen ion transmembrane transporter activity; proton transporter activity
Parent terms: is a monoatomic cation transmembrane transporter activity
Child terms with annotated genes: cytochrome-c oxidase activity (4); acetylcholine:proton antiporter activity (2); NADH dehydrogenase (ubiquinone) activity (8); proton-translocating NAD(P)+ transhydrogenase activity (2); proton channel activity (10); solute:proton symporter activity (5); monoamine:proton antiporter activity (4); proton-transporting ATPase activity, rotational mechanism (16); metal cation:proton antiporter activity (11); chloride:proton antiporter activity (1); gamma-aminobutyric acid:proton antiporter activity (1)
